Relations of Homo sapiens PLXNB2 in curated interaction databases, through Pathway Commons

PLXNB2 interacts with ADAM21 (IntAct/BioGRID) [PMID 28514442]; AIFM2 (BioGRID) [PMID 36423520]; APEX1 (BioGRID) [PMID 28986522]; APOA2 (BioGRID) [PMID 33961781]; ARF6 (BioGRID) [PMID 34079125]; ARHGEF11 (BioGRID/HPRD) [PMID 12123608, 12183458]; ARHGEF12 (BioGRID/HPRD) [PMID 12183458]; ASIC4 (BioGRID) [PMID 33961781]; ATP2A1 (BioGRID) [PMID 34079125]; BRICD5 (BioGRID) [PMID 33961781]; BTNL2 (BioGRID) [PMID 33961781]; BTNL3 (BioGRID) [PMID 33961781]; BTNL8 (IntAct/BioGRID) [PMID 26186194, 28514442]; C12orf57 (BioGRID) [PMID 22939629]; C1orf54 (BioGRID) [PMID 33961781]; C2CD4B (BioGRID) [PMID 33961781]; CBLN4 (BioGRID) [PMID 33961781]; CCDC6 (BioGRID) [PMID 32062451]; CCDC8 (BioGRID) [PMID 24711643]; CD160 (BioGRID) [PMID 33961781]; CD81 (IntAct) [PMID 32900848]; CD9 (IntAct) [PMID 26686862]; CDC42 (BioGRID) [PMID 31871319]; CDHR3 (BioGRID) [PMID 33961781]; CENPU (IntAct/BioGRID) [PMID 21900206].
PLXNB2 interacts with CFTR (IntAct) [PMID 36012204]; CLEC12B (BioGRID) [PMID 33961781]; CLEC2B (BioGRID) [PMID 33961781]; CNTNAP3 (BioGRID) [PMID 33961781]; CRYZL1 (BioGRID) [PMID 33961781]; CST11 (BioGRID) [PMID 33961781]; CUL3 (BioGRID) [PMID 35563538]; CYP2C9 (BioGRID) [PMID 34079125]; DEFA1 (IntAct/BioGRID) [PMID 28514442, 33961781]; DEFA1B (IntAct/BioGRID) [PMID 28514442, 33961781]; DEFA5 (IntAct/BioGRID) [PMID 28514442, 33961781]; DEFB135 (BioGRID) [PMID 33961781]; DERL1 (BioGRID) [PMID 34079125]; DHFR2 (BioGRID) [PMID 34079125]; DNAJC1 (BioGRID) [PMID 33957083]; DNAJC25 (BioGRID) [PMID 33957083]; DNASE1L1 (BioGRID) [PMID 33961781]; DPP4 (BioGRID) [PMID 34709727]; ECEL1 (BioGRID) [PMID 33961781]; EDDM3B (BioGRID) [PMID 33961781]; EGFR (BioGRID) [PMID 35384245]; ELOVL5 (BioGRID) [PMID 34079125]; EMD (BioGRID) [PMID 34079125]; FBXO2 (BioGRID) [PMID 33961781]; FBXO6 (BioGRID) [PMID 22268729].
PLXNB2 interacts with FKBP8 (BioGRID) [PMID 32877691]; GGH (BioGRID) [PMID 33961781]; GRB2 (BioGRID) [PMID 22505611]; HDLBP (BioGRID) [PMID 36423520]; HLA-E (BioGRID) [PMID 26186194]; HLA-G (BioGRID) [PMID 33961781]; HMOX2 (IntAct/BioGRID) [PMID 21900206]; HSD17B11 (BioGRID) [PMID 34079125]; HSD3B7 (BioGRID) [PMID 34079125]; HSPA8 (BioGRID) [PMID 32687490]; IGF1R (IntAct/BioGRID) [PMID 35384245]; IGLL5 (BioGRID) [PMID 33961781]; IL17RC (IntAct/BioGRID) [PMID 28514442]; IL27RA (IntAct/BioGRID) [PMID 28514442]; IL5RA (BioGRID) [PMID 33961781]; INSR (IntAct/BioGRID) [PMID 35384245]; KLRC1 (BioGRID) [PMID 33961781]; KRAS (BioGRID) [PMID 34079125]; LAMP2 (BioGRID) [PMID 34079125]; LAMP3 (BioGRID) [PMID 34079125]; LGALS1 (BioGRID) [PMID 33961781]; LLCFC1 (BioGRID) [PMID 33961781]; LMAN2 (IntAct/BioGRID) [PMID 26186194, 28514442, 33961781]; LMBR1L (BioGRID) [PMID 31073040]; LNPK (BioGRID) [PMID 34079125].
PLXNB2 interacts with LRRC59 (BioGRID) [PMID 34079125]; LY86 (BioGRID) [PMID 33961781]; LYN (BioGRID) [PMID 34079125]; LYPD6 (IntAct/BioGRID) [PMID 26186194, 28514442, 33961781]; MARCKS (BioGRID) [PMID 34079125]; MET (IntAct) [PMID 15184888]; MPPE1 (IntAct/BioGRID) [PMID 28514442]; MST1R (IntAct) [PMID 15184888]; NIF3L1 (BioGRID) [PMID 22939629]; NTRK1 (BioGRID) [PMID 25921289]; NTRK3 (IntAct/BioGRID) [PMID 35384245]; OTULINL (BioGRID) [PMID 31056421]; PATE1 (BioGRID) [PMID 33961781]; PCM1 (BioGRID) [PMID 32062451]; PFDN1 (IntAct/BioGRID) [PMID 21900206]; PIGH (BioGRID) [PMID 33961781]; PLCG1 (BioGRID) [PMID 19805522]; PLEKHA4 (BioGRID) [PMID 31091453]; PTCH1 (IntAct/BioGRID) [PMID 26186194, 28514442, 33961781]; PTN (IntAct/BioGRID/HPRD) [PMID 16169070]; PTPRK (BioGRID) [PMID 26186194]; PTPRO (IntAct/BioGRID) [PMID 28330616]; PVRIG (BioGRID) [PMID 26186194]; RAB2A (BioGRID) [PMID 34079125]; RAB35 (BioGRID) [PMID 34079125].
PLXNB2 interacts with RAB5C (BioGRID) [PMID 34079125]; RAB9A (BioGRID) [PMID 34079125]; RAC1 (BioGRID) [PMID 31871319]; RAC2 (BioGRID) [PMID 31871319]; RAC3 (BioGRID) [PMID 31871319]; RET (BioGRID) [PMID 32062451]; RHOA (BioGRID) [PMID 31871319]; RHOB (BioGRID) [PMID 31871319]; RHOC (BioGRID) [PMID 31871319]; RHOD (IntAct/BioGRID) [PMID 26186194, 28514442, 31871319, 33961781]; RHOF (BioGRID) [PMID 31871319]; RHOG (BioGRID) [PMID 31871319]; RHOH (BioGRID) [PMID 31871319]; RHOJ (BioGRID) [PMID 31871319]; RHOQ (BioGRID) [PMID 31871319]; RHOU (BioGRID) [PMID 31871319]; RLN1 (BioGRID) [PMID 33961781]; RND1 (IntAct/BioGRID/HPRD) [PMID 12730235, 29040270]; RND2 (IntAct/BioGRID) [PMID 29040270, 31871319]; RND3 (IntAct/BioGRID) [PMID 29040270, 31871319]; RNF149 (BioGRID) [PMID 33961781]; RNF4 (BioGRID) [PMID 29180619]; RPN1 (BioGRID) [PMID 34079125]; RPN2 (BioGRID) [PMID 34079125]; SCGB1D1 (IntAct/BioGRID) [PMID 28514442].
PLXNB2 interacts with SCGB2A1 (BioGRID) [PMID 33961781]; SDF2L1 (BioGRID) [PMID 33961781]; SEC61B (BioGRID) [PMID 32788342, 34079125]; SEC62 (BioGRID) [PMID 34079125]; SEMA4A (IntAct) [PMID 17318185]; SEMA4C (BioGRID) [PMID 33961781]; SERGEF (BioGRID) [PMID 33961781]; SFTPC (BioGRID) [PMID 33961781]; SIAE (BioGRID) [PMID 26186194]; SLC22A3 (BioGRID) [PMID 33961781]; SLURP1 (BioGRID) [PMID 33961781]; SMAD4 (BioGRID) [PMID 31932471]; SPCS1 (BioGRID) [PMID 33961781]; SSR1 (BioGRID) [PMID 34079125]; ST7 (BioGRID) [PMID 29395067]; ST8SIA4 (IntAct/BioGRID) [PMID 28514442, 33961781]; TACC1 (BioGRID) [PMID 22939629]; TGOLN2 (BioGRID) [PMID 35696571]; TLR1 (IntAct/BioGRID) [PMID 28514442]; TMED6 (IntAct/BioGRID) [PMID 28514442]; TMEM106A (BioGRID) [PMID 33961781]; TMEM106B (BioGRID) [PMID 33545068]; TMEM276 (BioGRID) [PMID 33961781]; TMPRSS11B (BioGRID) [PMID 34709727]; TMPRSS2 (BioGRID) [PMID 34709727].
PLXNB2 interacts with TMPRSS3 (IntAct/BioGRID) [PMID 28514442]; TMPRSS4 (BioGRID) [PMID 34709727]; TMT1A (BioGRID) [PMID 34079125]; TMX1 (IntAct/BioGRID) [PMID 28514442, 33961781]; TOP3B (BioGRID) [PMID 35748872]; TRGV3 (BioGRID) [PMID 33961781]; TRIM25 (BioGRID) [PMID 29117863]; TRIM67 (BioGRID) [PMID 36215168]; TSHR (BioGRID) [PMID 33961781]; VDAC2 (BioGRID) [PMID 31536960]; VDAC3 (BioGRID) [PMID 31536960]; VIRMA (BioGRID) [PMID 29507755]; YTHDF2 (BioGRID) [PMID 36423520]; ZDHHC12 (BioGRID) [PMID 33961781]; ZFTRAF1 (BioGRID) [PMID 33961781]; ZRANB1 (BioGRID) [PMID 35944360].